microRNA set: ACBD7
Species: Homo sapiens
Database: miEAA, miRTarBase mature

microRNAs (51):
- hsa-miR-3679-3p
- hsa-miR-5699-3p
- hsa-miR-31-5p
- hsa-miR-379-3p
- hsa-miR-3929
- hsa-miR-3130-3p
- hsa-miR-1277-5p
- hsa-miR-3123
- hsa-miR-411-3p
- hsa-miR-555
- hsa-miR-4716-5p
- hsa-miR-759
- hsa-miR-6746-5p
- hsa-miR-4649-3p
- hsa-miR-4279
- hsa-miR-1827
- hsa-miR-4722-3p
- hsa-miR-7977
- hsa-miR-5571-5p
- hsa-miR-495-3p
- hsa-miR-542-3p
- hsa-miR-485-5p
- hsa-miR-2355-5p
- hsa-miR-6500-3p
- hsa-miR-3614-5p
- hsa-miR-2277-3p
- hsa-miR-7160-5p
- hsa-miR-4801
- hsa-miR-338-5p
- hsa-miR-6884-5p
- hsa-miR-6771-5p
- hsa-miR-6747-3p
- hsa-miR-6778-3p
- hsa-miR-4286
- hsa-miR-4478
- hsa-miR-7151-5p
- hsa-miR-5688
- hsa-miR-4731-3p
- hsa-miR-5586-3p
- hsa-miR-194-5p
- hsa-miR-34b-3p
- hsa-miR-665
- hsa-miR-5690
- hsa-miR-548e-5p
- hsa-miR-7-1-3p
- hsa-miR-6727-3p
- hsa-miR-1976
- hsa-miR-1236-5p
- hsa-miR-4421
- hsa-miR-214-5p
- hsa-miR-7-2-3p
